Organism: Rattus norvegicus
Source: Alliance of Genome Resources disease annotations
Evidence codes: IEA electronic annotation

Associated genes (1):
- Dhx30 (DExH-box helicase 30): implicated via orthology, IEA based on DHX30 (Hsa)

Disease: neurodevelopmental disorder with variable motor and speech impairment
An autosomal dominant intellectual developmental disorder characterized by delayed psychomotor development and hypotonia apparent from early infancy, resulting in feeding difficulties, ataxic gait or inability to walk, delayed or absent speech development, and impaired intellectual development that has material basis in heterozygous mutation in the DHX30 gene on chromosome 3p21.
Identifier: DOID:0070756
Synonyms: DHX30-RELATED CONDITION; NEDMIAL
Parent terms: is a autosomal dominant intellectual developmental disorder; is a language disorder
